Gene list: actin nucleation (GO:0045010)
Species: Drosophila melanogaster
Database: FlyEnrichr library GO Biological Process GeneRIF Predicted zscore
Set type: genes predicted for the term from their co-expression with genes already linked to it

Genes (38):
cnk, Pak3, Ge-1, step, Bub1, yata, dos, mld, AGO2, Map205, l(2)gd1, pds5, Rip11, mop, kuz, Pi3K68D, pcm, kibra, pps, kto, wge, Spc105R, Hipk, mei-41, trr,
Nup98-96, Sos, shn, Slik, snama, loco, hyd, Pi3K92E, RtGEF, Dcr-1, cmet, Smurf, scny
